Phenotype: Eyelid myokymia
Species: Homo sapiens
Database: Human Phenotype Ontology gene annotations
Description: Involuntary, fine, continuous, undulating contractions of the eyelid.
Identifier: HP:0031166
Synonyms: Myokymia orbicularis; Orbicularis myokymia
Parent terms: is a Myokymia

Genes with this phenotype in their diseases (1):
- CACNA1G (calcium voltage-gated channel subunit alpha1 G): Spinocerebellar ataxia type 42 (ORPHA:458803, frequent); spinocerebellar ataxia type 42 (OMIM:616795, occasional)
